# Cannabis-Related Disorder

Organism: Homo sapiens
Source: DisGeNET, curated associations
Class: Mental or Behavioral Dysfunction

Associated genes (10):
- AKT1 (AKT serine/threonine kinase 1): score 0.30; CTD; 1 papers
- CALM1 (calmodulin 1): score 0.30; CTD; 1 papers
- CALM2 (calmodulin 2): score 0.30; CTD; 1 papers
- CAMK2B (calcium/calmodulin dependent protein kinase II beta): score 0.30; CTD; 1 papers
- SCARB1 (scavenger receptor class B member 1): score 0.30; CTD; 1 papers
- CNR1 (cannabinoid receptor 1): score 0.30; CTD; 1 papers
- FDFT1 (farnesyl-diphosphate farnesyltransferase 1): score 0.30; CTD; 1 papers
- ABCB1 (ATP binding cassette subfamily B member 1): score 0.30; CTD; 1 papers
- APOL2 (apolipoprotein L2): score 0.30; CTD; 1 papers
- GCC1 (GRIP and coiled-coil domain containing 1): score 0.30; CTD; 1 papers

UMLS: C0236735
